Set: SUMOylation of transcription cofactors
Species: Homo sapiens
Database: Harmonizome dataset Reactome Pathways 2024
Link: https://reactome.org/PathwayBrowser/#/R-HSA-3899300
Set type: pathway
Association: protein-pathway associations from curated pathways
Measurement: association by literature curation

Genes (44):
PIAS3 BMI1 SUMO1 DDX17 CTBP1 NRIP1 PHC1 PPARGC1A RING1 CBX4 EP300 PIAS4 CBX2 SIN3A NPM1 PHC3 UBE2I DDX5 PIAS2 CBX8 UHRF2 PCGF2 SUMO3 ING2 TRIM28
SAFB ZNF350 CREBBP PHC2 CASP8AP2 RNF2 ZBTB35 SCMH1 PARK7 MRTFA HIPK2 NCOR2 NCOA1 NCOA2 TOPORS SUMO2 MBD1 PIAS1 DAXX
